Organism: Homo sapiens
Source: Harmonizome dataset GO Biological Process Annotations 2025
Set type: biological process
Association: gene-biological process associations from curated gene annotations
Measurement: association by literature curation

Genes (103):
ABL2 ACTN2 ADGRG1 ADRA1A ADRA1B ADRA1D ADRA2A AGTR1 AGXT ANO1 AVPR1B AZU1 C3AR1 C5AR1 C5AR2 CALCA CCKAR CCKBR CHRM1 CHRM2 CMKLR1 CX3CR1 CXCR2 DGKQ DHX34
DRD1 DRD2 DRD3 DRD4 DRD5 EDNRA ESR1 F2R F2RL3 FFAR4 FPR1 FPR2 FPR3 GALR2 GAP43 GNA11 GNA14 GNA15 GNAQ GPR139 GPR143 GPR157 GPR32 GPR33 GPR4
GPR55 GPR83 GRID1 GRM1 GRM5 GRPR HOMER1 HTR2A HTR2B HTR2C LHCGR LPAR1 LTB4R MC1R MC3R NMBR NMUR1 NMUR2 OPRD1 OPRK1 OPRL1 OPRM1 P2RY1 P2RY12 P2RY4
P2RY6 PARD3 PIK3CG PLCB2 PLCB3 PLCB4 PLCE1 PLCH2 PLEK PLPP1 PMPCB PPAN-P2RY11 PRKCG PRKD1 PRKD2 PRKD3 PTAFR PTGER1 PTGER3 PTH1R RASGRP4 SELE TAAR1 TACR1 TGM2
TRHR VEGFA WNT5A

Gene list: phospholipase C-activating G protein-coupled receptor signaling pathway
Link: http://amigo.geneontology.org/amigo/term/GO:0007200
